sexual health disorder
Homo sapiens, Rat Genome Database disease ontology annotations

A disease of mental health that involves the impairment in normal sexual functioning.

Identifier: DOID:0060043
Synonyms: frigidity; Orgasmic Disorder; orgasmic disorders; Sexual Arousal Disorder; Sexual Arousal Disorders; sexual aversion disorder
Parent terms: is a disease of mental health
Child terms with annotated genes: psychosexual disorder (2)
Evidence codes: EXP inferred from experiment

Genes annotated directly (6):
- GRIA1 (glutamate ionotropic receptor AMPA type subunit 1): EXP from CTD PMID:19295509
- CYP17A1 (cytochrome P450 family 17 subfamily A member 1): EXP from CTD PMID:15890676
- GRIA3 (glutamate ionotropic receptor AMPA type subunit 3): EXP from CTD PMID:19295509
- CYP2D6 (cytochrome P450 family 2 subfamily D member 6 (gene/pseudogene)): EXP from CTD PMID:12378847
- GRIK2 (glutamate ionotropic receptor kainate type subunit 2): EXP from CTD PMID:19295509
- PRL (prolactin): EXP from CTD PMID:15829128

Further genes annotated to more specific terms (2):
TPH2, BDNF
